hsa-miR-34c-5p
Homo sapiens, miRecords validated targets

Validated targets (1):
- MYC (MYC proto-oncogene, bHLH transcription factor): PMID 20212154
